Gene list: PMC11023972__F5
Species: Homo sapiens
Database: Harmonizome dataset PFOCR Pathway Figure Associations 2024
Description: DDR components regulate JAK-STAT signaling pathways (Pathway Figure Optical Character Recognition, )
Study: PMC11023972
Link: https://pfocr.wikipathways.org/figures/PMC11023972__F5.html
Set type: pathway
Association: protein-pathway associations extracted from figures in published literature
Measurement: association by literature curation

Genes (11):
BLM, FANCI, FEN1, IFNAR1, IFNAR2, IRF9, JAK1, JAK2, STAT1, STAT2, TYK2
